Gene list: abnormality of the eyelashes
Species: Homo sapiens
Database: Harmonizome dataset HPO Gene-Disease Associations
Description: An abnormality of the eyelashes. (Human Phenotype Ontology, HP_0000499)
Link: http://compbio.charite.de/hpoweb/showterm?id=HP:0000499
Set type: phenotype
Association: gene-phenotype associations by mapping disease genes to disease phenotypes
Measurement: association by data aggregation

Genes (110):
WNT5A, GJB2, KMT2D, BANF1, RMRP, TBX4, RPL21, DSC3, DUX4, MGAT2, GJB6, EP300, FRG1, MOGS, PHGDH, VPS13B, UROS, CLDN1, TWIST2, SMCHD1, MLPH, RIPK4, LIPH, SOX10, SLC3A1,
TMCO1, SRCAP, NIPBL, RNU4ATAC, KRT85, NECTIN1, TUBGCP6, SHANK3, DKC1, SAT1, CANT1, NF1, KRAS, MAP2K1, HSPG2, FREM2, EDA, MAP2K2, APCDD1, SF3B4, DSG4, EDN3, PAX3, KMT2A, EDAR,
FBN1, DSP, PTPN22, PUS1, POLR1D, EDNRB, FIG4, CAMKMT, ARID1B, FOXC2, RAD21, SOX11, CTDP1, KCNJ8, TP63, CDH3, LMNA, DOLK, ALX1, ORC1, ARID1A, NOTCH2, TBX2, SMC1A, MBTPS2,
SMARCA4, SMARCB1, ABCC9, POLR1C, PPM1B, TCOF1, HR, NECTIN4, DHCR7, EBP, SMC3, CLP1, ANTXR1, BRAF, BCS1L, KDM6A, YARS2, LPAR6, HDAC8, XYLT1, SOX18, CREBBP, FGF5, FRAS1, NOP10,
SMARCA2, PREPL, MITF, ROR2, COL3A1, GRIP1, BMP1, SMARCE1, SNRPE, ZMPSTE24
